Organism: Homo sapiens
Source: Probes & Drugs

Targets (7):
- CYP2A6 (cytochrome P450 family 2 subfamily A member 6): biochemical pActivity 4.86
- CYP2B6 (cytochrome P450 family 2 subfamily B member 6): biochemical pActivity 5.28
- CYP2C19 (cytochrome P450 family 2 subfamily C member 19): biochemical pActivity 6.16
- CYP2C9 (cytochrome P450 family 2 subfamily C member 9): biochemical pActivity 5.89
- CYP2D6 (cytochrome P450 family 2 subfamily D member 6 (gene/pseudogene)): biochemical pActivity 4.42
- CYP2E1 (cytochrome P450 family 2 subfamily E member 1): biochemical pActivity 6.22
- CYP3A4 (cytochrome P450 family 3 subfamily A member 4): biochemical pActivity 5.96

Compound: PD119584
